# GOBP_NEUROBLAST_DIVISION

Organism: Mus musculus
Source: MSigDB 2026.2.Mm, GO biological process

neuroblast division

Members (15):
- Akna (AT-hook transcription factor)
- Arhgef2 (Rho/Rac guanine nucleotide exchange factor 2)
- Aspm (abnormal spindle microtubule assembly)
- Ckap2l (cytoskeleton associated protein 2-like)
- Dct (dopachrome tautomerase)
- Dock7 (dedicator of cytokinesis 7)
- Fgf13 (fibroblast growth factor 13)
- Fgfr1 (fibroblast growth factor receptor 1)
- Fgfr2 (fibroblast growth factor receptor 2)
- Lef1 (lymphoid enhancer binding factor 1)
- Numb (NUMB endocytic adaptor protein)
- Numbl (numb-like)
- Rab10 (RAB10, member RAS oncogene family)
- Sox5 (SRY (sex determining region Y)-box 5)
- Tead3 (TEA domain family member 3)

Exact source: GO:0055057
